# PAX8

Organism: Homo sapiens
Source: Harmonizome dataset Pathway Commons Protein-Protein Interactions
Set type: interacting protein
Association: protein-protein associations from low-throughput or high-throughput protein-protein interaction data
Measurement: association by data aggregation

paired box 8. This gene encodes a member of the paired box (PAX) family of transcription factors. Members of this gene family typically encode proteins that contain a paired box domain, an octapeptide, and a paired-type homeodomain. This nuclear protein is involved in thyroid follicular cell development and expression of thyroid-specific genes. Mutations in this gene have been associated with thyroid dysgenesis, thyroid follicular carcinomas and atypical follicular thyroid adenomas. Alternatively spliced transcript variants encoding different isoforms have been described. [provided by RefSeq, Mar 2010] (NCBI Entrez Gene Database, 7849)

Genes (21):
ANXA7, CHUK, CLSTN1, CXCL9, EP300, HNF1A, HNF4A, HSPA1B, ID2, NKX2-1, NUCLEOLIN, PKM, POU2AF1, RB1, RPLP2, RSBN1, SERINC1, SMAD3, TMA16, UNK, WBP2

Link: http://www.ncbi.nlm.nih.gov/gene/7849
